Disease: mitochondrial complex V (ATP synthase) deficiency nuclear type 2
Species: Xenopus laevis
Database: Alliance of Genome Resources disease annotations
Description: A mitochondrial complex V (ATP synthase) deficiency that has material basis in mutation in the TMEM70 gene on chromosome 8q21.
Identifier: DOID:0060331
Synonyms: MC5DN2; mitochondrial complex V (ATP synthase) deficiency, TMEM70 type; neonatal mitochondrial encephalocardiomyopathy due to ATP synthase deficiency; nuclearly-encoded mitochondrial complex V (ATP synthase) deficiency 2
Parent terms: is a mitochondrial complex V (ATP synthase) deficiency; is a mitochondrial encephalomyopathy
Evidence codes: IEA electronic annotation

Associated genes (1):
- tmem70.S (transmembrane protein 70 S homeolog): implicated via orthology, IEA based on TMEM70 (Hsa)
